# Early onset of delivery

Organism: Homo sapiens
Source: Enrichr library PheWeb 2019
Set type: genes mapped to variants associated with a trait
Resource: http://pheweb.sph.umich.edu/

Genes (16):
RGS12 COX6A1P2 WDFY2 TMTC1 PCBP3 HAPLN1 SPATA31D1 CCDC57 CTC-786C10.1 TSPAN14 S1PR5 DIPK1C DTNB PRMT2 PRED60 HLA-DQB1
